Organism: Bos taurus
Source: Gene Ontology annotations
Aspect: molecular function
Evidence codes: IDA direct assay

Genes annotated directly (2):
- SDHB: contributes to, IDA PMID:2902878
- SDHA: contributes to, IDA PMID:2902878

GO term: succinate dehydrogenase activity
Catalysis of the reaction: succinate + acceptor = fumarate + reduced acceptor.
Identifier: GO:0000104
Synonyms: fumarate dehydrogenase activity; fumarate reductase activity; succinate oxidoreductase activity; succinic acid dehydrogenase activity; succinodehydrogenase activity; succinyl dehydrogenase activity
Parent terms: is a oxidoreductase activity, acting on the CH-CH group of donors
Child terms with annotated genes: succinate dehydrogenase (quinone) activity (2)
